FLI1 (Homo sapiens): relations recorded in MSigDB transcription factor motif sets

FLI1 has its expression controlled by CBFA2T2; CBFA2T3; CEBPA; CEBPD; CEBPG; E2F1; ETS2; ETV4; FOXF2; FOXI1; FOXJ1; FOXO4; GATA1; GATA3; GTF2A1; GTF2A2; GTF3A; HNF1A; HOXA4; IRF1; IRF7; ITGAL; JUN; MAFG; MAZ.
FLI1 has its expression controlled by MYB; MYOG; PAX4; PAX5; PAX6; PDX1; RORA; RREB1; RUNX1; RXRA; SMAD4; SOX9; STAT4; STAT5A; STAT6; TBP; TFCP2; TFDP1; VDR; ZBTB14; ZHX2; ZNF384.